Breast_Moon08_20genes_C3
Homo sapiens, GeneSigDB

Table 1. List of Genes Differentially Expressed in MCF10A  H-Ras MCF10A  and N-Ras MCF10A Cells by Microarray Analysis (Clusters 1-4); Genes down-regulated by N-Ras in MCF10A cells (Cluster 3) NOTE: Microarray analysis was done on MCF10A (10A)  H-Ras MCF10A (H)  and N-Ras MCF10A (N) cells. The most prominent top 20 genes in clusters 1 to 4 are listed. The ratios represent the expression level with respect to the pooled reference sample. (-) indicates decreased gene expression.

Tissue: Breast
Study organism: Human
Platform: Agilent_HumanGenome
Source paper: PMID 18922970, Table1c1

Genes (19):
CDH1, CKMT1B, EPCAM, EPN3, KRT17, LAD1, LRATD2, MAL2, OVOL2, P3H2, PPP1R14C, S100A14, SFRP1, SULF2, TACSTD2, TFCP2L1, TNNI2, TP63, UNC5B
